Organism: Xenopus tropicalis
Source: Alliance of Genome Resources disease annotations
Evidence codes: IEA electronic annotation

Associated genes (2):
- trappc6a (trafficking protein particle complex subunit 6A): implicated via orthology, IEA based on Trs33 (Dme)
- trappc6b (trafficking protein particle complex subunit 6B): implicated via orthology, IEA based on TRAPPC6B (Hsa), Trs33 (Dme)

Disease: neurodevelopmental disorder with microcephaly, epilepsy, and brain atrophy
An autosomal recessive intellectual developmental disorder characterized by global developmental delay, severe intellectual disability with poor or absent speech and autistic stereotypic behaviors, microcephaly, early-onset generalized seizures, and hypotonia that has material basis in homozygous mutation in the TRAPPC6B gene on chromosome 14q21.
Identifier: DOID:0060934
Synonyms: NEDMEBA; TRAPPC6B-RELATED CONDITION; TRAPPC6B-RELATED NEURODEVELOPMENTAL DISORDER
Parent terms: is a autosomal recessive intellectual developmental disorder
